Phenotype: abnormal xenobiotic pharmacokinetics
Species: Mus musculus
Database: Mouse Genome Informatics, Mammalian Phenotype annotations of single-gene genotypes
Description: any anomaly in the absorption, distribution, metabolism or elimination of a compound foreign to living organisms
Identifier: MP:0008875
Synonyms: abnormal pharmacokinetics of xenobiotics
Parent terms: is a homeostasis/metabolism phenotype
Child terms with annotated genes: abnormal xenobiotic metabolism (2)

Genes whose perturbation gives this phenotype (28):
- Abcb1a (ATP-binding cassette, sub-family B member 1A): Abcb1a<tm1Bor>/Abcb1a<tm1Bor> PMID:9108099; Abcb1a<tm1Bor>/Abcb1a<tm1Bor> PMID:10661503
- Abcb1b (ATP-binding cassette, sub-family B member 1B): Abcb1b<tm2Bor>/Abcb1b<tm2Bor> PMID:9108099
- Abcc2 (ATP-binding cassette, sub-family C member 2): Abcc2<tm1Ahs>/Abcc2<tm1Ahs> PMID:16611851
- Abcc3 (ATP-binding cassette, sub-family C member 3): Abcc3<tm1Bor>/Abcc3<tm1Bor> PMID:15886284
- Ahr (aryl-hydrocarbon receptor): Ahr<tm1Yfk>/Ahr<tm1Yfk> PMID:12646173
- Aldh1b1 (aldehyde dehydrogenase 1 family, member B1): Aldh1b1<tm1Vvas>/Aldh1b1<tm1Vvas> PMID:26086111
- As3mt (arsenite methyltransferase): As3mt<tm1Djth>/As3mt<tm1Djth> PMID:19691357
- Atp1a3 (ATPase, Na+/K+ transporting, alpha 3 polypeptide): Atp1a3<tm1.1Kwk>/Atp1a3<+> PMID:23652595
- Comt (catechol-O-methyltransferase): Comt<tm1Mkae>/Comt<tm1Mkae> PMID:19930170; Comt<tm1Kara>/Comt<tm1Kara> PMID:19930170
- Cyp1a1 (cytochrome P450, family 1, subfamily a, polypeptide 1): Cyp1a1<tm1.1Dwn>/Cyp1a1<tm1.1Dwn> PMID:19047483; Cyp1a1<tm4.1Dwn>/Cyp1a1<tm4.1Dwn> PMID:19047483
- Cyp1a2 (cytochrome P450, family 1, subfamily a, polypeptide 2): Cyp1a2<tm1Dwn>/Cyp1a2<tm1Dwn> PMID:15094312
- Cyp2a5 (cytochrome P450, family 2, subfamily a, polypeptide 5): Cyp2a5<tm1Ding>/Cyp2a5<tm1Ding> PMID:19923441
- Cyp2e1 (cytochrome P450, family 2, subfamily e, polypeptide 1): Cyp2e1<tm1Gonz>/Cyp2e1<tm1Gonz> PMID:18990727
- Gabra6 (gamma-aminobutyric acid type A receptor subunit alpha 6): Gabra6<tm1Geh>/Gabra6<tm1Geh> PMID:9106623
- Gabrg2 (gamma-aminobutyric acid type A receptor, subunit gamma 2): Gabrg2<tm1Geh>/Gabrg2<tm1Geh> PMID:10880692
- Gstm1 (glutathione S-transferase, mu 1): Gstm1<tm1Kfuj>/Gstm1<tm1Kfuj> PMID:16760226
- Gstt1 (glutathione S-transferase, theta 1): Gstt1<tm1Kfuj>/Gstt1<tm1Kfuj> PMID:17827337
- Lrrtm1 (leucine rich repeat transmembrane neuronal 1): Lrrtm1<tm1.1Jaru>/Lrrtm1<tm1.1Jaru> PMID:21818371
- Nceh1 (neutral cholesterol ester hydrolase 1): Nceh1<tm1Jcsd>/Nceh1<tm1Jcsd> PMID:15840715
- Nr1i3 (nuclear receptor subfamily 1, group I, member 3): Nr1i3<tm1(NR1I3)Arte>/Nr1i3<tm1(NR1I3)Arte> PMID:18677425
- Por (cytochrome p450 oxidoreductase): Por<tm2Ding>/Por<tm2Ding> PMID:15328377
- Scgb1a1 (secretoglobin, family 1A, member 1): Scgb1a1<tm1Brst>/Scgb1a1<tm1Brst> PMID:8897914
- Slc10a1 (solute carrier family 10 (sodium/bile acid cotransporter family), member 1): Slc10a1<tm1Tac>/Slc10a1<tm1Tac> PMID:25641256
- Slc22a1 (solute carrier family 22 (organic cation transporter), member 1): Slc22a1<tm1Ahs>/Slc22a1<tm1Ahs> PMID:11463829; Slc22a1<tm1Kmgi>/Slc22a1<tm1Kmgi> PMID:17476361
- Slc28a1 (solute carrier family 28 (sodium-coupled nucleoside transporter), member 1): Slc28a1<em1Govr>/Slc28a1<em1Govr> PMID:37264059
- Slc47a1 (solute carrier family 47, member 1): Slc47a1<tm1Kinu>/Slc47a1<tm1Kinu> PMID:19332510; Slc47a1<Gt(IST12634F2)Tigm>/Slc47a1<Gt(IST12634F2)Tigm> PMID:21991918
- Slco1b2 (solute carrier organic anion transporter family, member 1b2): Slco1b2<tm1Cdk>/Slco1b2<tm1Cdk> PMID:18296417
- Slco2b1 (solute carrier organic anion transporter family, member 2b1): Slco2b1<tm1d(KOMP)Wtsi>/Slco2b1<tm1d(KOMP)Wtsi> PMID:32114507

Further genes annotated to more specific terms (2):
- Slc22a7 (solute carrier family 22 (organic anion transporter), member 7)
- Gramd1c (GRAM domain containing 1C)
